Organism: Homo sapiens
Source: Enrichr library Jensen COMPARTMENTS
Set type: proteins located in a subcellular compartment
Resource: http://compartments.jensenlab.org/

Genes (422):
PLEKHM1, ANXA8, TGFBRAP1, HLA-F, ATP6V0D2, EPS15, EEA1, SCAMP5, SNF8, NTRK1, TSPAN15, ECE1, SNX21, RHOD, AP4E1, COMMD1, AP1G2, ANTXR1, MITD1, ATP6V0E2, PMEPA1, RHOV, TMEM106B, CHMP5, ABCA7,
PIP4P2, PGA3, VPS4B, WDR44, RBSN, SNX19, HLA-E, LNPEP, GGA3, HLA-DMB, RAB23, HLA-DQA2, RABEPK, MYO1B, SLC11A1, APPL1, TBC1D5, MARCHF3, SNX4, PARM1, AP5S1, EPHA4, ABCA2, ERBB2, MMD,
SPG21, CHMP6, LAMTOR3, RRAGA, HLA-DRA, RAB13, WLS, TICAM2, KCNH1, RAB21, SUN2, SH3GL3, GOLIM4, PLEKHM2, CPTP, ELAPOR1, TMEM59, STARD3, MVB12A, ZNRF2, ATP6V0A4, ANXA2, CHMP7, ATP6V0E1, VPS25,
RAB11FIP2, SNX25, LAMTOR1, SLC26A7, SH3GL1, AP3D1, LDLRAD4, VPS33A, LAMTOR5, GGA2, CHMP1A, SLC6A4, SLC38A9, VPS37D, IRAK1, SLC11A2, TSG101, NPC1, SLC30A3, ATP6V0A2, ATP6V0A1, RAB10, FCGR1BP, ACAP2, UBAP1L,
VPS50, SFTPB, VPS39, RNF13, VPS28, ANXA6, TLR3, ATP11B, RAB7A, CHMP2A, PRF1, STEAP2, VPS53, TMEM9B, PLD1, DKK1, APP, EHD2, CFTR, ARF6, WASHC2A, AMN, AP4B1, TAB2, HGS,
HLA-G, RAB15, WNT3A, INPP5F, SNX17, MYD88, MARCHF2, MARCHF1, CTSL, CLEC16A, FCGR1A, ABCB6, VTI1A, MICALL1, CLVS1, TYRP1, AP2M1, TMBIM1, PRAF2, RAB8A, TPCN1, PI4K2A, GALNTL5, CD1C, KIF16B,
WASH4P, CLVS2, VPS18, AP2A1, ATP9A, APPL2, RRAGB, CLCN6, CLTA, KIAA0319, ZFYVE27, ATP6V0D1, SNX5, SNX27, RAB22A, ATP6AP1, TAB1, TMEM9, SPPL2A, HLA-C, CD320, RAB11FIP3, STEAP3, CTSH, RILP,
LLGL1, VPS45, AP2A2, SORT1, ATP6V0C, AP4M1, STX7, INPP5B, HLA-A, ZFYVE16, STAM2, ATP13A2, ZDHHC2, RRAGC, RAB11A, MRC1, RHOB, CLTC, PLEKHF2, SLC9A7, CD207, STAM, MAP3K7, PGA5, TLR7,
BECN1, SYT5, ANKFY1, SNX6, HLA-DOB, HLA-DOA, DIO3, ARL8B, SNX3, INSR, UBA52, MMGT1, RRAGD, HLA-DPA1, RAB12, WASHC2C, AP2B1, WASH6P, UBAP1, TMEM165, TLR8, CHMP1B, SCYL2, EHD4, CAV1,
ACAP1, RAB17, RAP2A, CHMP4C, SLC9A6, LY96, RAB5C, NCF4, PLEKHB2, FZD5, CLCN5, ABCA5, RUFY1, MTMR4, LDLR, TRAF6, MVB12B, RAP2C, OSBPL9, RFFL, PLIN3, EPHB1, RAB35, PLA2G4B, CHMP2B,
LRP6, TMEM175, LAMTOR4, EHD3, REP15, JAK2, CTSS, EHD1, BACE1, ATG9A, GNPNAT1, VPS37B, SNX18, KREMEN2, CD8B, DNAJC13, C3W5P5, SNX1, CD63, RAB5A, HSD17B6, GOSR2, VPS35, CHMP4A, RAB27A,
B2M, CYB561A3, AP2S1, RAB11B, RAB11FIP5, RPS27A, VTA1, CHMP3, ARL8A, MCOLN1, SFTPC, DCSTAMP, FIG4, ADAM30, CLCN3, KIF13A, PIP4P1, ARHGAP32, HLA-DRB1, INS, TAB3, VTI1B, CHMP4B, WIPI1, TRAPPC10,
SNX16, EGFR, ANXA8L1, SLC30A4, UBC, SNX13, RAC1, IRF7, SNX10, USP8, TLR4, NDFIP1, AP5M1, RCC2, HLA-DMA, VPS4A, MARCHF8, CD300LG, IRAK4, FGD2, ZFYVE28, PMEL, IKBKE, LAMP5, TMEM163,
TCIRG1, TOM1L1, STARD3NL, AP4S1, RAB5B, LAMP2, OSBPL11, TF, APOB, SNX8, HLA-DRB5, PML, ANXA1, PLEKHF1, ATP6V0B, NSG2, CUBN, CD1A, VPS26A, TMEM184A, STEAP1, SNX14, ANKRD27, LTV1, CD1B,
VAMP7, RET, VAMP8, TICAM1, RAB27B, SLC29A3, CD14, OCRL, PACSIN2, CD68, OCA2, TLR9, HLA-DPB1, IRAK2, EPHA8, UBE2D3, VPS8, SLC39A4, SLC48A1, VPS52, NDFIP2, NAPSA, PIKFYVE, GGA1, VPS36,
VPS51, VPS37C, SCAMP2, VPS29, LEPROT, CLCN4, TBK1, VAC14, RAB14, HLA-B, SNX20, VPS16, CTSB, TM9SF2, PGA4, CTSK, SLC9A9, LAMP1, SNX2, ZFYVE9, CD164, VPS41, DTNBP1, WDR83, NDRG1,
MTMR2, CLIP3, STX8, GRB14, ANTXR2, SYNDIG1, IFITM3, VPS37A, VPS33B, RAB11FIP4, BOK, SLA2, HPS6, UBB, STX12, ITM2B, LAMTOR2, CD1D, PRLR, LRRK2, TPCN2, RAP2B

Gene list: Endosomal part
